Gene list: Aortic aneurysm familial thoracic 4
Species: Homo sapiens
Database: Enrichr library Rare Diseases GeneRIF ARCHS4 Predictions
Set type: genes associated with a disease
Resource: https://www.ncbi.nlm.nih.gov/gene/about-generif

Genes (200):
ACSL5, ACTN1, ADAMDEC1, ADAMTS2, ADGRA2, AHNAK, ALDOB, AMN, ANPEP, ANTXR2, ANXA11, AOC1, APOBEC1, ARAP1, ARHGAP31, ARHGEF11, ARHGEF2, ATP2B4, BCL3, BTNL3, BTNL8, C1R, CALD1, CALHM2, CAPZB,
CCDC80, CD248, CDHR2, CDHR5, CES2, CHMP4B, CHPF2, CLCA1, CLRN3, COL16A1, COL5A1, COL6A1, COL6A2, CPO, CREB3L1, CREB3L3, CSRP1, CTDSP1, CTDSP2, CTSZ, CYBRD1, DDR2, DEFA5, DEFA6, DGAT1,
DPEP1, ECE1, EFEMP2, EFHD2, EHBP1L1, EHD2, ELF4, EMILIN1, EMILIN2, ENG, ENPEP, EPAS1, ERAP1, FABP2, FBN1, FCGRT, FLNA, FN1, FOSL2, FSTL1, FURIN, GAK, GAS6, GBA3, GBP2,
GNA11, GNAI2, GNS, GRN, GUCA2A, GUCY2C, H6PD, HCK, HEG1, HLA-A, IFNGR2, IGF2R, IGFBP7, IL13RA1, ISY1-RAB43, KANK2, KCNQ1, KHNYN, KLF13, LAMB2, LAMC1, LAMP1, LASP1, LRP1, LRP10,
LTBP2, LTBP4, MAN2B1, MAPKAPK2, MCL1, MEP1A, MEP1B, METRNL, MGAM, MGAT1, MGAT4B, MICAL2, MMP14, MOGAT2, MRC2, MSN, MUC17, MVP, MXRA8, MYH9, MYL9, MYLK, MYO15B, MYO1A, MYO1C,
MYO9B, MYOF, NAALADL1, NBL1, NDST1, NHERF4, NIBAN2, NOTCH2, NUCB1, PARVA, PDGFRB, PICALM, PLB1, PLCB3, PLEKHO2, PLXNB2, PLXND1, PNPLA6, PPP1R12C, PPP1R18, PRAP1, PXDC1, RAPGEF1, RBP2, RCN3,
RRAS, SBNO2, SDF4, SECTM1, SELENOP, SI, SIRPA, SLC10A2, SLC13A2, SLC15A3, SLC36A1, SLC5A1, SLC6A19, SLC7A9, SNX18, SNX33, SNX9, STAT6, SUN2, TAGLN, TBC1D2B, TCIRG1, TEP1, TFE3, TGFB1,
TGOLN2, TIMP2, TLN1, TLR2, TLR4, TMBIM1, TMEM127, TMIGD1, TNFRSF14, TNFRSF1A, TNFRSF1B, TNIP1, TNS1, TNS3, TOM1, TPCN1, TPM4, TRIM8, VASP, VDR, WDR1, XPNPEP2, ZDHHC5, ZNF469, ZYX
